Organism: Saccharomyces cerevisiae S288C
Source: Gene Ontology annotations
Aspect: cellular component
Evidence codes: IDA direct assay

Genes annotated directly (2):
- CHS3 (chitin synthase CHS3): located in, IDA PMID:8970154
- CHS1 (chitin synthase CHS1): located in, IDA PMID:8970154

GO term: chitosome
An intracellular membrane-bounded particle found in fungi and containing chitin synthase; it synthesizes chitin microfibrils. Chitin synthase activity exists in chitosomes and they are proposed to act as a reservoir for regulated transport of chitin synthase enzymes to the division septum.
Identifier: GO:0045009
Parent terms: is a cytoplasmic vesicle
